microRNA set: GO0019367 fatty acid elongation saturated fatty acid
Species: Mus musculus
Database: miEAA, miRWalk GO mature

microRNAs (8):
- mmu-miR-124-3p
- mmu-miR-136-5p
- mmu-miR-17-5p
- mmu-miR-190a-5p
- mmu-miR-219a-5p
- mmu-miR-297a-5p
- mmu-miR-362-5p
- mmu-miR-9-5p
